Gene list: recql
Organism: Homo sapiens
Source: Harmonizome dataset GeneRIF Biological Term Annotations
Set type: biological term
Association: gene-biological term associations from literature-supported statements describing functions of genes
Measurement: association by literature curation
RecQ helicase-like. The protein encoded by this gene is a member of the RecQ DNA helicase family. DNA helicases are enzymes involved in various types of DNA repair, including mismatch repair, nucleotide excision repair and direct repair. Some members of this family are associated with genetic disorders with predisposition to malignancy and chromosomal instability. The biological function of this helicase has not yet been determined. Two alternatively spliced transcripts, which encode the same isoform but differ in their 5' and 3' UTRs, have been described. [provided by RefSeq, Jul 2008] (NCBI Entrez Gene Database, 5965)

Genes (2):
DDB1, RECQL
